Transcription factor: LIN28A (lin-28 RNA binding posttranscriptional regulator A)
Species: Homo sapiens
Database: ChEA3 tissue library, liver
Content: genes co-expressed with the factor in samples of this tissue

Co-expressed genes (300):
PRTG, FREM2, PTPN13, NAALAD2, MYH10, CRB2, GDF6, PODXL, PCDH7, RP11-272G22.2, HCN4, RPS15AP9, RP6-29D12.3, RP11-147K6.2, RP11-538P18.1, EEF1A1P15, RP11-126D17.1, RPL7P5, SPSB4, RP11-214N15.5, SOX11, RP11-313E4.1, RPL36AP6, RPS23P7, FTH1P5,
AC099535.4, RPS4XP17, FAT3, HOXB1, RPSAP28, AC092013.1, PGAM1P9, COX5BP1, SAR1AP1, PTPN5, SEPTIN7P8, TUB, SLC7A3, EEF1A1P17, LRP2, AC068137.13, RP11-344H11.5, RP11-369G6.2, EEF1A1P7, RBM20, RP11-560G2.2, ACTC1, RPL30P14, AC009413.2, RP11-204K16.1,
RP11-697N18.1, RP11-93M12.1, RPL4P3, MSGN1, RPS4XP21, PCDH8, TMEM88, VDAC1P3, EEF1A1P10, AC006445.6, EEF1A1P12, MYL6P2, PLPPR3, CTB-85P21.1, RP11-343B5.1, IGDCC3, KRT8P4, SALL3, HAPLN1, EEF1A1P16, ADAMTS19, RP11-416L21.2, ZFP42, EPHA4, RP11-229A12.2,
ELAVL2, TET1, COLEC12, NXPH2, HAND1, RPS8P6, RPL4P4, RP11-305L7.5, PAICSP2, SELENOV, VRTN, TMEM235, RPSAP31, AP000619.6, AMOT, AC079305.5, RPL34P33, RP11-3L10.2, CTD-2538A21.1, UNC5C, ADAMTS12, TMEFF1, LRP1B, TPM1, APELA,
SHC1P1, DNMT3B, IGLON5, RP11-388B24.4, RPS3AP22, DYNC2H1, WASF1, AC108039.1, AF131215.1, RPS19P1, TLL1, SLC2A3, MTRNR2L13, RAD23BP2, WNT2B, NPM1P43, RP11-361A23.3, WWP1P1, FRAS1, TGFB2, TRIM71, BTF3P7, AC092573.2, PLEKHA8, HIC2,
SLIT2, LAMB1, CD24P4, RP11-613H2.2, PGAM1P2, PTP4A1P2, GAL3ST3, RP11-3L10.3, TUBB2B, SNX6P1, RP11-307I14.2, VANGL2, PLEKHG4B, SMAD9, NLRP7, SIX6, ZIC3, ZNF286A, ZSCAN10, MEIS2, RPL17P20, SUCLA2P3, RPL7P1, RP11-52I18.1, CCT4P1,
CRIPTOP7, BMP5, HNRNPH1P2, RPL17P25, RP11-87O11.1, LRRN4, RP11-543B16.2, GS1-590J6.2, CFC1, RPL10P1, FIGNL2, RP11-44N17.2, RP11-373A6.1, PTPRD, FTH1P2, LAMC1, ACVR2B, VDAC1P10, ZNF714, TLN2, SFRP2, MEGF10, ZNF423, RPSAP11, GTF2F2P1,
IGF2BP1, NLGN4X, SCUBE3, MEST, NR6A1, ZNF730, ACTN3, CDV3P1, SVEP1, EEF1B2P2, TBCAP2, PTCH1, EEF1A1P29, GDF3, SLC4A8, FZD8, PNMA8A, MYL7, LLGL1, ZNF732, BRSK1, LIN28B, BMPR1A, TBXT, RPL24P4,
DAG1, MAGEB17, RHOBTB3, CNN2P10, CTD-2122P11.1, CCDC141, FZD3, RPL17P51, WFIKKN1, SALL2, ALX1, EDNRA, OPCML, KCNQ2, TJP1, SYTL5, EFNB3, KDM5B, MARCKS, TUBB, CTNNB1, LRATD2, AHNAK, APLP2, MTRNR2L4,
SEMA3D, MTND4P1, ANKRD45, PCDHA3, RIOK3P1, RP11-452K20.1, EFNB2, FBN3, PKP2, RP11-296A18.5, MYCN, COP1P1, CBX5, FAT2, CDKN1C, CSRNP3, UBE2WP1, DCLK3, PSKH2, SALL4, RPS4XP10, COL26A1, ENTPD4, OR13K1P, ZNF516,
SOD2P1, CCKBR, DNAH2, KLRF2, PFN2, FAM8A3P, DZIP1, RP11-30K9.7, MEX3A, ISL1, AC114755.4, EXTL3, TUBB8P6, PMEL, RP11-51O6.1, ZNF208, PITX2, SESN3, USP22, RP11-508N12.3, RP3-486I3.4, NEO1, TYRO3, DBN1, ZNF608,
SERPINH1, DNM1P50, BMF, TSPYL3, TENM3, PCDH9, PCDHA10, CYCSP48, SLC35F1, NUCKS1, MIB1, COPG2, ZNF652P1, SCN7A, RP11-524L6.2, NSD1, MACROH2A2, INPP5F, RP11-30M20.1, FEN1P1, RP11-759L5.2, LAMA1, RP11-672L10.5, RP11-215P8.1, COL4A1
